# myeloid cell development

Organism: Homo sapiens
Source: miEAA, miRPathDB GO Biological process mature

microRNAs (6):
hsa-miR-101-3p, hsa-miR-105-5p, hsa-miR-155-5p, hsa-miR-6887-5p, hsa-miR-9-5p, hsa-miR-92a-1-5p
